Organism: Gallus gallus
Source: Gene Ontology annotations
Aspect: cellular component
Evidence codes: IBA biological aspect of ancestor

Genes annotated directly (2):
- A0A8V0XW03: is active in, IBA
- ABI3 (ABI family member 3): is active in, IBA

Further genes annotated to more specific terms (158):
A0A8V0XCG4, A0A8V0YX67, A0A8V0Z2K3, ABI2, ABITRAM, ACTA2, ACTN2, ADAM8, ADGRV1, AFAP1L1, AMN, AMN1, AMOTL2, ANKS4B, ANTXR1, AQP5, ARF6, ASAP1, ATP6V1A, ATP8B1, BAIAP2, BIN2, CALML4, CD2AP, CD44,
CDC42, CDHR2, CIB1, CIB2, CLRN1, CRB1, CTNNB1, CTTN, CUBN, DAG1, DBNL, DFNB59, DMD, DNALI1, DOCK5, DYNC1H1, EN2, ENAH, ENPP7, EPHB1, EPS8, EPS8L2, ERMN, ESPN, EXOC4,
EZR, FARP1, FCHSD2, FERMT3, FGD4, FGF13, FLII, FMR1, FOXA1, FSCN1, FSCN2, FZD3, FZD9, GAP43, GPM6A, GRXCR1, HOMER2, HYAL2, IFT20, IGF2BP1, IQGAP2, ITGA3, ITGAV, ITGB1, ITGB3,
JAM3, KIF9, KITLG, KPTN, LOC100857859, LOXHD1, LPXN, LRRK2, MPP1, MSN, MTM1, MYO10, MYO1A, MYO1B, MYO1C, MYO1E, MYO1F, MYO1G, MYO1H, MYO3A, MYO3B, MYO6, MYO7A, MYO7B, NF2,
NF2L, OSBPL2, OSBPL3, PAFAH1B1, PALLD, PALM, PCDH15, PDZD7, PHLDB2, PLS1, PODXL, PPP1R19B, PPP1R19L, PPP1R9A, PROM1, PROM1L, PROM2, PTPN12, PTPRQ, RAPGEF3, RDX, RHOC, RIPOR2, SAMD14, SCIN,
SH3GL1, SH3PXD2A, SH3PXD2B, SHTN1, SLC10A2, SLC38A4, SLC6A6, SLC7A11, SLC7A5, SLC9A3R1, SPATA13, SRC, SVIL, SYNE2, TEK, TENM2, TM4SF19, TMC1, TPM4, TRIOBP, TSPEAR, TUBB3, TWF2, UBE2K, UNC5C,
USH1C, USH2A, UTRN, VCL, VIL1, WDR34, WHRN, WWOX

GO term: actin-based cell projection
A cell projection supported by an assembly of actin filaments, and which lacks microtubules.
Identifier: GO:0098858
Parent terms: is a plasma membrane bounded cell projection; part of actin cytoskeleton
Child terms with annotated genes: podosome (24); microvillus (53); filopodium (68); stereocilium (39)
